# detection of muramyl dipeptide

Organism: Rattus norvegicus
Source: Gene Ontology annotations
Aspect: biological process
Evidence codes: IEA electronic annotation; ISO sequence orthology

The series of events in which a muramyl dipeptide stimulus is received by a cell and converted into a molecular signal. Muramyl dipeptide is derived from peptidoglycan.

Genes annotated directly (1):
- Nod2 (nucleotide-binding oligomerization domain containing 2): acts upstream of or within, ISO | involved in, IEA; ISO

Identifier: GO:0032498
Parent terms: is a response to muramyl dipeptide; is a detection of peptidoglycan
